Organism: Rattus norvegicus
Source: Rat Genome Database disease ontology annotations
Evidence codes: ISO sequence orthology

Genes annotated directly (33):
- Aars1 (alanyl-tRNA synthetase 1): ISO from ClinVar PMID:27993330
- Abca4 (ATP binding cassette subfamily A member 4): ISO from ClinVar PMID:11017087
- Alg2 (ALG2, alpha-1,3/1,6-mannosyltransferase): ISO from ClinVar PMID:25741868
- Ap4m1 (adaptor related protein complex 4 subunit mu 1): ISO from ClinVar PMID:17576681
- Bicd2 (BICD cargo adaptor 2): ISO from ClinVar PMID:25741868
- Cftr (CF transmembrane conductance regulator): ISO from ClinVar PMID:11186891
- Dhdds (dehydrodolichyl diphosphate synthase subunit): ISO from ClinVar PMID:25741868
- Dnmt1 (DNA methyltransferase 1): ISO from ClinVar PMID:17576681
- Fbln5 (fibulin 5): ISO from ClinVar PMID:25741868
- Gars1 (glycyl-tRNA synthetase 1): ISO from ClinVar PMID:25741868
- Gjb1 (gap junction protein, beta 1): ISO from ClinVar PMID:10093067
- Hadha (hydroxyacyl-CoA dehydrogenase trifunctional multienzyme complex subunit alpha): ISO from ClinVar PMID:10352164
- Hint1 (histidine triad nucleotide binding protein 1): ISO from ClinVar
- Ighmbp2 (immunoglobulin mu DNA binding protein 2): ISO from ClinVar PMID:25741868
- Kif1a (kinesin family member 1A): ISO from ClinVar PMID:21376300; ISO from ClinVar PMID:25265257
- Lama2 (laminin subunit alpha 2): ISO from ClinVar PMID:25741868
- Mfn2 (mitofusin 2): ISO from ClinVar PMID:15549395
- mt-Atp6 (ATP synthase 6, mitochondrial): ISO from ClinVar PMID:16217706
- mt-Nd1 (NADH dehydrogenase 1, mitochondrial): ISO from ClinVar PMID:23246842
- Myh14 (myosin heavy chain 14): ISO from ClinVar PMID:25741868
- Ndufs1 (NADH:ubiquinone oxidoreductase core subunit S1): ISO from ClinVar PMID:25741868
- Pus7 (pseudouridine synthase 7): ISO from ClinVar PMID:25741868
- Rcc1 (regulator of chromosome condensation 1): ISO from ClinVar PMID:25741868
- Scn11a (sodium voltage-gated channel alpha subunit 11): ISO from ClinVar PMID:25741868
- Sh3bp4 (SH3-domain binding protein 4): ISO from ClinVar PMID:25741868
- Slc22a5 (solute carrier family 22 member 5): ISO from ClinVar PMID:21864509
- Spg11 (SPG11 vesicle trafficking associated, spatacsin): ISO from ClinVar PMID:17322883
- Syne1 (spectrin repeat containing nuclear envelope protein 1): ISO from ClinVar PMID:25741868
- Syt2 (synaptotagmin 2): ISO from ClinVar PMID:25741868
- Tardbp (TAR DNA binding protein): ISO from ClinVar PMID:18802454
- Tdrkh (tudor and KH domain containing): ISO from ClinVar
- Trim2 (tripartite motif-containing 2): ISO from ClinVar
- Trpv4 (transient receptor potential cation channel, subfamily V, member 4): ISO from ClinVar PMID:19232556

Further genes annotated to more specific terms (7):
- Coa7 (cytochrome c oxidase assembly factor 7)
- Dcaf8 (DDB1 and CUL4 associated factor 8)
- Gan (gigaxonin)
- Morc2 (MORC family CW-type zinc finger 2)
- Nkap (NFKB activating protein)
- Setx (senataxin)
- Tdp1 (tyrosyl-DNA phosphodiesterase 1)

Disease: axonal neuropathy
Identifier: DOID:7319
Parent terms: is a neuropathy
Child terms with annotated genes: Giant Axonal Neuropathy (2); Autosomal Recessive Spinocerebellar Ataxia with Axonal Neuropathy (4); DEVELOPMENTAL DELAY, IMPAIRED GROWTH, DYSMORPHIC FACIES, AND AXONAL NEUROPATHY (2)
